Factor: CDK12 (cyclin dependent kinase 12)
Species: Homo sapiens
Database: ChIP-Atlas target genes
Method: ChIP-seq peaks within 1 kb of the transcription start site, averaged over public experiments; at most 1,000 genes are listed

Genes ranked by mean peak score (1000):
STX16, MTBP, MRPL13, ZBTB45, DMAP1, MRPL21, IGHMBP2, DPY19L4, UBE3B, SUPT7L, SLC4A1AP, MRPL44, ITGB3BP, EFCAB7, USP30, SLX9, NME1-NME2, NME1, NDUFS7, MED23, INTS12, GSTCD, VPS13B, RPS7, TOP3B,
PEX3, ADAT2, MAF1, IPO4, SF3A3, DCP1A, WDR24, NDUFB3, HYCC2, GOLGA3, DUS1L, REXO4, SNAP47, JMJD4, AAR2, CCAR2, CDK5RAP1, TMEM41A, NDUFS3, KBTBD4, COPS7B, SUGCT, MPLKIP, BRF2, TRIP4,
GTF3C3, STX18, WDR83OS, WDR83, RFXANK, BORCS8, ALKBH3, FRA10AC1, GALK2, COPS2, SMG8, GEMIN7, ZNF408, ARHGAP1, ISY1-RAB43, ISY1, BMS1, MRPL40, HIRA, DCAF10, TACO1, AP3S2, MRPS31, PRRG2, NOSIP,
PIH1D2, NKAPD1, HMGB1, MLEC, RAD54L2, EIF1AD, BANF1, B4GALT7, USPL1, NUF2, VPS52, RPS18, TMEM242, RTEL1, TBC1D19, TTC4, MAN2C1, RBBP5, WDR36, SLC24A1, INTS14, ZER1, NSA2, GFM2, SEC22B,
TMEM222, NSFL1C, DSTYK, SLC33A1, MITD1, CCDC97, TATDN3, NSL1, FAM228B, ZNF165, UTP3, DRG2, COMMD2, TOR1AIP1, SF3B6, ZNF391, GTF2H2C, SEC13, NR1H2, SLC35A3, RTTN, MBTPS2, NOL8, CENPP, EIF3F,
ZNF791, ZNF490, MRPL3, TEFM, GTF2H2C_2, ZDHHC6, VTI1A, VPS25, MKRN2, METTL9, AURKAIP1, TUT1, LSG1, SSBP1, PSMF1, FAM227B, DTWD1, NOL12, C17orf75, KLHL20, GTF3C5, RPL37, TNPO3, TRUB2, COQ4,
YIPF2, TIMM29, MRPS18C, HELQ, NOXA1, GTF2H2, TSLIG3B, SLC39A3, TMEM101, SLC44A1, NMNAT1, LZIC, ZMPSTE24, CPPED1, BBS1, PPIP5K2, GIN1, ACSF3, ZNF770, SMG7, MNAT1, CCDC57, ALG10B, MRPL1, RUVBL1,
EEFSEC, EDC4, MTMR9, SLC39A13, INO80B, FEM1B, WDR11, SCAND1, NR1H3, ACP2, OTUD7B, TMA16, COX16, CSTPP1, SELENOH, NOP16, HIGD2A, UBA5, ACAD11, PLEKHM3, GTPBP3, AQR, SAR1B, YJU2, MRPL16,
VPS9D1, RNF6, SNRPD3, GUCD1, TVP23B, KCTD5, RRP15, TSPAN10, NPLOC4, DDX1, NUP54, UQCC6, POLR3B, PSMG3, MRPL48, STOML2, NDUFAF1, HNRNPA1L2, PCID2, CUL4A, EIF2D, NDUFC2-KCTD14, NDUFC2, C18orf21, TIGD1,
EIF4E2, HEMK1, TSEN15, INTS5, EEF1AKMT4-ECE2, EEF1AKMT4, ALG3, HUS1, IFT56, ZSCAN22, NKAP, JRK, ANAPC5, PEMT, RPL29, MTRNR2L8, CPSF1, PHB2, DNAJC25-GNG10, DNAJC25, SENP1, PFKM, MTOR, RBM28, MRPL58,
CSTF2T, NELFB, TRMU, EXD2, CHCHD2, PDCD6, MRPS34, EME2, NUP107, AGK, PUS10, PEX13, DHX33, FBXO22, YBEY, MCM3AP, MTIF2, ALG10, ZNF623, PIGL, CGGBP1, LTN1, ZNF581, RAB18, THEM4,
SEC11A, VPS45, TBC1D13, C10orf88, C3orf38, NUDCD3, PPIL3, NIF3L1, MEIG1, TMEM69, NXT2, CCNC, MTRNR2L2, SLC25A53, BLOC1S6, MRPL39, TRDMT1, STARD3, ATPAF1, ERI1, GTF2H4, MPHOSPH10, MCEE, LMAN2, LRRC49,
THAP10, HDAC8, CFAP298-TCP10L, CFAP298, SNRPB, KRR1, ANKRD40, GRPEL2, TMEM68, TGS1, CYREN, LAS1L, ZNF205, SEC16B, COQ3, WDR74, PHKA2, COA6, PDCD6IP, MKRN3, PPIL1, TIMM9, KIAA0586, WDR25, WARS1,
ZBTB11, MCAT, TXN2, EXOSC4, ZNF668, ZNF646, ANTKMT, PCYT1A, TEDC1, SPAG8, DNAJC24, DCDC1, NFKBIL1, ATP6V1G2, PRSS27, IFTAP, FBXW8, BCAT2, DDT, DNAJC2, TIGD6, HMGXB3, CLK3, MED18, PDCD2,
COPS4, ACBD6, DDTL, POLDIP3, SIRAL2, GABPA, ATP5PF, SNRNP200, MTR, ZC3HC1, MTRF1, ZNF579, RGPD2, RGPD1, RPS4Y1, AGO3, ADPRHL1, ZNF561, KIF22, OPA1, UQCC1, RFX7, TUBGCP3, ARL6IP4, MRPS22,
LSM5, SREK1IP1, CWC27, C8orf33, BANP, TSSC4, RPS20, MFAP3, FAM114A2, VWA8, ZNF564, NUDT5, LIG4, CDC123, ABHD13, ZNF596, NSUN4, CARD8, MST1, UFC1, TXNDC9, EIF5B, DPP9, MTMR4, EMC4,
SRP19, SLC25A21, FBXW11, IPPK, SBDS, ZNF195, TDP2, SDHAF3, ACOT13, GFM1, ZNF461, ERCC6L2, TYW1B, RFC4, PPID, ZNF622, ZNF558, ZNF570, ZNF569, ZNF846, NEU3, NUP153, VMA12, POLDIP2, TMEM128,
NAA20, PTPRM, YIPF3, POLR1C, DPH7, CDC16, ZSCAN9, C12orf57, PIGQ, PPP1R11, SH2B1, MTHFD2L, DNAJB12, ECHDC1, OGFOD2, TYW1, TUFM, RSPH3, FAM168A, UBIAD1, SMIM19, SLC20A2, USE1, MTG1, UNC50,
COA5, C16orf46, ATG5, STMP1, CLOCK, NVL, MRPL53, KNSTRN, LRRC8A, KYAT1, ZNF549, PRKAB1, ZNF410, METTL6, EAF1, LRRC58, NFIB, SRSF7, CCDC152, FBXW2, FANCM, EXOSC3, PSMD6, CSTF2, TAF12,
NDUFA12, VPS26C, TTC14, MARK3, ARLN, SDR39U1, CNPY3, WDPCP, MDH1, STK3, MAGEF1, PRORP, PPP2R3C, MAP2K5, DPAGT1, ZKSCAN4, SPCS1, GLT8D1, H4C15, H4C14, PYURF, PIGY, HERC3, SPATC1L, MVB12A,
ZNF302, VIPAS39, AHSA1, PSME3, EIF3D, HSP90AB1, C8orf76, SIRT4, SUGT1, PUM3, PSMD11, ALDH3A2, TM9SF3, NDRG1, ZDHHC21, CAP1, SCRIB, PNPO, NIPBL, RSL24D1, TOMM22, GOSR2, DISP1, INVS, ERP44,
H4C11, SMIM26, FIP1L1, MANBAL, WDR4, DPP8, ZBTB4, POLR2A, TPD52L2, NCBP2AS2, NCBP2, AFG2B, GATM, SPATA6L, PLPP6, RXYLT1, MPDU1, LOC100996842, EIF3H, CLTA, CDC50A, KLHL9, PRPF18, GPR137, TTLL12,
SNRPD1, CACNG8, PRPF3, ZNF35, NFKBIZ, ARHGAP29, GOLPH3, DDX18, NBPF1, MTRNR2L9, ABRAXAS1, DTD1, ETV5, SLF1, KIAA0825, CCNL1, SLC35H1, EFR3A, ZNF562, ZCCHC7, PRDX1, TRAPPC10, SRBD1, PSMC2, ATF6,
SRSF2, MFSD11, MCL1, DCUN1D5, CCN2, EIF4A3, TPRKB, SLC71A1, GLO1, HIPK1, RARS1, JPT1, FUBP3, NCAPD2, MRPL51, CBLL1, EBAG9, H3C13, PIGC, POC5, EFHC1, RPS27, DBF4B, APTX, SCNM1,
LYSMD1, ARID4A, NOP2, SLC30A6, MTAP, PCIF1, JOSD2, OSGEPL1, DDX21, RHOT2, LCORL, CAST, TRIM4, CHIC2, CALM1, TRAM2, TARS3, DIS3L2, BBS10, ARL6IP1, RREB1, VPS36, ADAM17, POLR2J3, IPO7,
LRRFIP2, KMT2A, RHOB, PCDH9, EIF4A1, ADAR, POLR2M, PROSER1, NHLRC3, TUT7, TANK, KAT6A, CCT7, BLTP2, RMDN2, DPM3, ADPGK, LMNA, ZSCAN12, POLR1B, STAU1, SLC3A2, RAD23A, S100A10, FOS,
DDX19A, APEH, ETV4, APMAP, TTC23L, SARAF, PHGDH, HP1BP3, CCDC14, C6orf89, STYXL1, H2BC18, KIF23, CEP350, TLE4, CLCC1, H2BC21, H2AC21, H2AC20, GLI4, PPIA, ATAD2, C15orf61, ZNF101, UAP1,
LATS1, SLC52A2, NXF1, FBXL6, ZNF580, UGGT2, RPL41, GGPS1, ARID4B, SSNA1, MAPKAP1, ANAPC2, TTI2, TERF2, MAT2A, ELAVL1, DBNL, STK17A, CTR9, ZBTB40, WTAP, SPTAN1, SOD2, FAM149B1, ECD,
TSSK6, NDUFA13, LRRC37A3, PDK1, DYNC1LI1, PPIF, HERPUD1, CCDC22, C21orf91, ZNF197, GMFB, ARMC1, NOTCH2NLA, TSPOAP1, MOB4, MRPL54, APBA3, NOTCH2NLC, IMPACT, DCBLD2, MSANTD2, SEC31A, RPS6, FAM133B, ZNF326,
H3C15, H3C14, RPLP1, PSMD3, PABPC4, MAN1A2, VPS53, SPDL1, PERP, GEMIN2, CDC42BPA, XBP1, EIF4G2, ANO10, AKAP13, ABHD5, ZNF768, WDR43, TMX4, GADD45A, RPL6, SSRP1, SDCCAG8, HNRNPAB, CEP170,
ASPH, UBE2S, HEATR6, JAK1, CDK12, ZNF697, TM2D3, SEC61G, PNRC2, AHR, PGAM5, MBNL1, FBXL2, ELMOD2, LYPLA2, TMEM50B, TMEM129, TACC3, AZIN1, PSMA5, PLSCR4, CCZ1B, CUL1, SNAPC3, SLC35D1,
MYCBP2, LCMT2, MAPDA, TMEM230, SMG5, PCBD2, PAK2, RMP64, ITGB1BP1, CPSF3, CCN1, RHOU, MAP3K20, TMEM43, SMURF1, CHCHD4, AKT3, EFTUD2, DNAAF19, WDR55, RBM43, CCZ1, EBNA1BP2, CFAP57, UTP23,
SLC37A3, SLC25A6, H4C12, STXBP3, NAA50, JOSD1, ATP6V1A, AKIRIN2, SNX16, PSMG1, MINPP1, ENPP4, CLIC5, TPRA1, PSEN2, INTS6, DIAPH1, SPG11, PARP11, ZBTB21, TXNDC11, TTLL11, QRICH1, EIF1, YRDC,
FPGS, EIF3A, C1orf122, MKLN1, ZNF148, ZBTB26, STRIP1, PPP1CC, KLF6, DHPS, DESI2, CNOT6, MORC3, GNAI3, GATAD1, ZSCAN25, PIAS1, MOV10, CDC25A, VRK1, SLTM, ANP32E, SYNCRIP, PARP2, PARP1,
NDFIP2, MKRN1, CTNNAL1, WDR27, SLC30A5, MIB1, CSKMT, INTS15, C6orf120, C11orf98, ATR, ABL1, YBX1, PDE6D, KLHL25, HSPBP1, UACA, SLC38A2, LPIN1, DPM2, CLPTM1, SENP6, SAV1, PPAN-P2RY11, PPAN,
INTS2, SLC25A32, DCAF13, MYBL1, HNRNPU, BICD1, ZNF143, TCHP, AP2B1, ZNF3, RBM17, NECTIN3, CDK17, RMC1, PRADC1, OSER1, ZNF341, KHDRBS1, HERC4, TTPAL, SCO1, ADPRM, ACSL3, TMEM267, SDHAF2,
NEK9, MAP4K3, CPSF7, ZCWPW2, SELENOT, POC1B-GALNT4, MIA3, EP300, DDX59, AZI2, YWHAB, PCNX2, COX20, TBC1D4, H1-5, BORCS5, ACTR2, TRIM24, SP3, SERPINI1, PDCD10, MTHFS, C8orf82, SUGP1, MCM3,
MAU2, EPB41, TMPPE, PGS1, GLB1, GBA1, CAAP1, ATP2A2, AP5Z1, YWHAZ, YWHAG, UBAP2L, IARS2, LTAP1, TLK1, NDFIP1, GNAI2, CCDC74A, ZBTB37, RBM33, RB1CC1, NOM1, GTF2H3, EIF2B1, COMT,
BCL2L13, PIBF1, PDXDC1, DNAH14, DIS3, ZCCHC3, UBA3, KLF5, IER5, DDX27, BTBD1, SMC4, POGZ, GTF2IRD2B, GSK3B, CCDC85B, SLC16A1, PTK2, NT5C2, GADD45GIP1, TBX15, RAB7A, PAFAH1B2, CYSTM1, WDR37,
SCAI, RAB14, GSN, H1-2, ENAH, CNEP1R1, THOC3, SAXO2, RCC1L, RAD21, LUC7L2, EFL1, YKT6, SLC25A46, BACH1, RANBP17, ACAP2, TMEM9B, LYPLA1, LBR, HNRNPH1, GTF3C6, DNAJA1, CSRNP2, BIRC6
